# deoxynucleoside kinase activity

Organism: Macaca mulatta
Source: Gene Ontology annotations
Aspect: molecular function
Evidence codes: IEA electronic annotation

Catalysis of the reaction: ATP + 2'-deoxynucleoside = ADP + 2'-deoxynucleoside 5'-phosphate.

Genes annotated directly (3):
- DGUOK (deoxyguanosine kinase): enables, IEA
- DCK (deoxycytidine kinase): enables, IEA
- TK2 (thymidine kinase 2): enables, IEA

Further genes annotated to more specific terms (2):
ADK TK1

Identifier: GO:0019136
Parent terms: is a nucleobase-containing compound kinase activity
Child terms with annotated genes: deoxyadenosine kinase activity (4); deoxycytidine kinase activity (3); deoxyguanosine kinase activity (2); thymidine kinase activity (2)
